Uncharacterized 2 iModulon
Bacillus subtilis 168, iModulonDB, dataset nicolas

Function: Contains cold shock, sporulation onset, toxin, amino acid homeostasis, translataional, other proteins, many RNAs
Category: Uncharacterized
Method: independent component analysis of an RNA expression compendium
Expression variance explained: 0.27%

Member genes:
- veg (BSU_00440): negative effector of [[protein|5A6FBAE6553343092862CB79E150F934978C32A9]] activity [Function unknown]
- S77 (new_213878_213940): 5'UTR of skfA
- skfA (BSU_01910): spore killing factor
- S144 (new_490527_490638_c): independent transcript
- ydzN (BSU_05109): unknown
- S179 (new_559146_559263): 5'UTR of cspC
- cspC (BSU_05120): cold shock protein [Transcription]
- S198 (new_606414_606611_c): independent transcript
- BSU_misc_RNA_8 (BSU__misc_RNA_8)
- S340 (new_1044967_1045036): 5'UTR of yheJ
- bmrB (BSU_09700): leader peptide
- S345 (new_1056384_1056537): independent transcript
- S346 (new_1056539_1056622): 3' of S345
- BSU_misc_RNA_13 (BSU__misc_RNA_13)
- yjzH (BSU_12069): unknown [Function unknown]
- YkkC riboswitch (BSU__misc_RNA_16)
- sr1 (BSU_14629): small regulatory RNA, regulatory peptide
- ylaF (BSU_14760): unknown
- rpmB (BSU_15820): ribosomal protein L28 [Translation, ribosomal structure and biogenesis]
- S575 (new_1655788_1655880_c): 5'UTR of rpmB
- S728 (new_2079086_2079196): independent transcript
- bsrA (BSU__misc_RNA_32): 6S RNA
- bsrG (new_2273515_2273748): hydrophobic class I toxin
- S828 (new_2307814_2307904): 5'UTR of cspD
- trpF (BSU_22650): phosphoribosylanthranilate isomerase [Amino acid transport and metabolism]
- S874 (new_2409636_2409728): 5'UTR of fer
- yqgY (BSU_24780): unknown [Function unknown]
- yqzM (BSU_25569): unknown [Function unknown]
- ratA (new_2678362_2678577_c): antitoxin RNA
- S978 (new_2678724_2678943): independent transcript
- yrzA (BSU_27290): unknown [Function unknown]
- BSU_misc_RNA_46 (BSU__misc_RNA_46)
- S1138 (new_3037916_3038059_c): 3'UTR of ytzK
- ytzK (BSU_29679): unknown
- ytwF (BSU_30310): unknown [Inorganic ion transport and metabolism]
- trnQ-Arg (BSU__tRNA_81): transfer RNA-Arg
- ywzD (BSU_36269): unknown [Function unknown]
- S1455 (new_3856732_3856994_c): independent transcript
- BSU_misc_RNA_60 (BSU__misc_RNA_60)
- yydF (BSU_40180): secreted peptide
